upper limb undergrowth
Homo sapiens, Harmonizome dataset HPO Gene-Disease Associations

Arm shortening because of underdevelopment of one or more bones of the upper extremity. (Human Phenotype Ontology, HP_0009824)

Link: http://compbio.charite.de/hpoweb/showterm?id=HP:0009824
Set type: phenotype
Association: gene-phenotype associations by mapping disease genes to disease phenotypes
Measurement: association by data aggregation

Genes (40):
DPM1, RPL26, LBR, NIPBL, NPR2, BMPR1B, CHUK, TBX5, SALL4, COL2A1, RAD51C, DYNC2H1, RBM10, WNT7A, GDF5, TBX3, EIF4A3, FGF10, RPS19, FGFR2, CHST3, B2M, DHODH, SF3B4, SHOX,
LRP4, HOXD13, TRIP11, IHH, ATR, ZBTB16, CHD7, SLX4, RECQL4, JAG1, HYLS1, SEMA3E, SCARF2, PIGT, FGFR3
